Organism: Xenopus tropicalis
Source: Gene Ontology annotations
Aspect: molecular function
Evidence codes: IBA biological aspect of ancestor

Genes annotated directly (3):
- trpm8 (transient receptor potential cation channel, subfamily M, member 8): enables, IBA
- trpm2 (transient receptor potential cation channel, subfamily M, member 2): enables, IBA
- trpm2l (transient receptor potential cation channel, subfamily M, member 2 like): enables, IBA

Further genes annotated to more specific terms (8):
itpr1, itpr2, itpr3, mcoln1, mcoln2, mcoln3, ryr1, ryr3

GO term: ligand-gated calcium channel activity
Enables the transmembrane transfer of a calcium ions by a channel that opens when a specific ligand has been bound by the channel complex or one of its constituent parts.
Identifier: GO:0099604
Parent terms: is a calcium channel activity; is a ligand-gated monoatomic cation channel activity
Child terms with annotated genes: intracellularly gated calcium channel activity (8)
